Disease: transcobalamin I deficiency
Species: Homo sapiens
Database: GenCC gene-disease validity submissions
Identifier: MONDO:0008659

Genes (1):
- TCN1 (transcobalamin 1): moderate (autosomal recessive, PanelApp Australia) PMID:19686235 PMID:29764838; supportive (autosomal recessive, Orphanet) PMID:19686235
